# 16804116-Table3

Organism: Homo sapiens
Source: Harmonizome dataset GeneSigDB Published Gene Signatures
Set type: PubMedID
Association: gene-PubMedID associations by PubMedID of publication reporting gene signature
Measurement: association by data aggregation

Genes (30):
- ADAM28 (ADAM metallopeptidase domain 28)
- ALOX5 (arachidonate 5-lipoxygenase)
- ANK1 (ankyrin 1)
- BCL2 (BCL2 apoptosis regulator)
- BCL2L1 (BCL2 like 1)
- BID (BH3 interacting domain death agonist)
- BIK (BCL2 interacting killer)
- BIRC5 (baculoviral IAP repeat containing 5)
- BUB1 (BUB1 mitotic checkpoint serine/threonine kinase)
- CDC20 (cell division cycle 20)
- CDK1 (cyclin dependent kinase 1)
- CDKN1A (cyclin dependent kinase inhibitor 1A)
- CDKN1C (cyclin dependent kinase inhibitor 1C)
- CDKN2C (cyclin dependent kinase inhibitor 2C)
- EGR1 (early growth response 1)
- ESYT1 (extended synaptotagmin 1)
- FOSB (FosB proto-oncogene, AP-1 transcription factor subunit)
- H2BC21 (H2B clustered histone 21)
- H2BC5 (H2B clustered histone 5)
- MAD2L1 (mitotic arrest deficient 2 like 1)
- MYO1E (myosin IE)
- NEK2 (NIMA related kinase 2)
- NET1 (neuroepithelial cell transforming 1)
- NR4A1 (nuclear receptor subfamily 4 group A member 1)
- P4HA2 (prolyl 4-hydroxylase subunit alpha 2)
- RNF43 (ring finger protein 43)
- SIK3 (SIK family kinase 3)
- SIRT5 (sirtuin 5)
- XBP1 (X-box binding protein 1)
- ZAP70 (zeta chain of T cell receptor associated protein kinase 70)

Study: PMID:16804116
Link: http://genesigdb.org/genesigdb/signaturedetail.jsp?signatureId=16804116-Table3
